Organism: Drosophila melanogaster
Source: Gene Ontology annotations
Aspect: molecular function
Evidence codes: IBA biological aspect of ancestor; ISS sequence or structural similarity

Genes annotated directly (2):
- PolrMT (RNA polymerase mitochondrial): enables, IBA
- TFAM (mitochondrial transcription factor A): enables, ISS

GO term: mitochondrial promoter sequence-specific DNA binding
Binding to a DNA region that controls the transcription of the mitochondrial DNA.
Identifier: GO:0001018
Parent terms: is a transcription cis-regulatory region binding
